thorax and anterior abdomen determination
Canis lupus familiaris, Gene Ontology annotations

Specification of the central (trunk) regions of the embryo by the gap genes; exemplified in insects by the actions of the Kruppel gene product.

Identifier: GO:0007356
Parent terms: is a anterior/posterior pattern specification; part of zygotic determination of anterior/posterior axis, embryo
Aspect: biological process
Evidence codes: IEA electronic annotation

Genes annotated directly (2):
- TIFAB (TIFA inhibitor): involved in, IEA
- NEUROG1 (neurogenin 1): involved in, IEA
